Organism: Homo sapiens
Source: Enrichr library PFOCR Pathways 2023
Set type: genes read from a pathway figure of a published paper
Resource: https://pfocr.wikipathways.org/

Genes (10):
SYK BCL10 REL RELB CD79B BTK RELA TRAF2 TRAF6 TRAF3

Set: PMC5382109 F1
Study: PMC5382109
